Set: mir10a
Organism: Homo sapiens
Source: Harmonizome dataset GeneRIF Biological Term Annotations
Set type: biological term
Association: gene-biological term associations from literature-supported statements describing functions of genes
Measurement: association by literature curation
microRNA 10a. microRNAs (miRNAs) are short (20-24 nt) non-coding RNAs that are involved in post-transcriptional regulation of gene expression in multicellular organisms by affecting both the stability and translation of mRNAs. miRNAs are transcribed by RNA polymerase II as part of capped and polyadenylated primary transcripts (pri-miRNAs) that can be either protein-coding or non-coding. The primary transcript is cleaved by the Drosha ribonuclease III enzyme to produce an approximately 70-nt stem-loop precursor miRNA (pre-miRNA), which is further cleaved by the cytoplasmic Dicer ribonuclease to generate the mature miRNA and antisense miRNA star (miRNA*) products. The mature miRNA is incorporated into a RNA-induced silencing complex (RISC), which recognizes target mRNAs through imperfect base pairing with the miRNA and most commonly results in translational inhibition or destabilization of the target mRNA. The RefSeq represents the predicted microRNA stem-loop. [provided by RefSeq, Sep 2009] (NCBI Entrez Gene Database, 406902)

Genes (17):
CHL1, COL1A1, HOXA1, HOXD4, KLF4, MDM4, MIR10A, MIR10B, MIR126, MIR152, MIR181C, MIR200B, MIR375, NPM1, PLAU, SERPINE1, TBX5
